Organism: Saccharomyces cerevisiae
Source: YeastEnrichr library GO Biological Process 2018
Set type: genes annotated to a Gene Ontology biological process

Genes (68):
- HFI1 (Hfi1p)
- NDT80 (transcription factor NDT80)
- TFB5 (TFIIH complex subunit TFB5)
- YLL054C (uncharacterized protein)
- PAH1 (phosphatidate phosphatase PAH1)
- SWI3 (Swi3p)
- DOT6 (Dot6p)
- SWI1 (Swi1p)
- KAE1 (tRNA N6-adenosine threonylcarbamoyltransferase)
- RTF1 (RNA polymerase-associated protein)
- FKH1 (forkhead family transcription factor FKH1)
- UPC2 (Upc2p)
- ARG80 (Arg80p)
- NUT2 (mediator complex subunit NUT2)
- SET1 (histone methyltransferase SET1)
- HTB1 (histone H2B)
- TFB3 (TFIIH/NER complex subunit TFB3)
- NUT1 (Nut1p)
- MKS1 (Mks1p)
- RSC3 (Rsc3p)
- CAK1 (cyclin-dependent protein kinase-activating kinase CAK1)
- TFB4 (TFIIH/NER complex subunit TFB4)
- SNF12 (Snf12p)
- HAL9 (Hal9p)
- REG1 (protein phosphatase regulator REG1)
- ABF1 (DNA-binding protein ABF1)
- ASF1 (nucleosome assembly factor ASF1)
- MED11 (Med11p)
- RPN4 (stress-regulated transcription factor RPN4)
- RTG1 (Rtg1p)
- SDS3 (Sds3p)
- SKS1 (putative serine/threonine protein kinase SKS1)
- PHD1 (Phd1p)
- STD1 (Std1p)
- RTG2 (Rtg2p)
- SPT10 (Spt10p)
- SPT23 (Spt23p)
- SNF11 (Snf11p)
- CSR2 (Csr2p)
- YGR122W (uncharacterized protein)
- TUP1 (chromatin-silencing transcriptional regulator TUP1)
- SPT21 (Spt21p)
- TFB1 (TFIIH/NER complex subunit TFB1)
- SGF11 (SAGA histone acetyltransferase complex subunit SGF11)
- REG2 (protein phosphatase regulator REG2)
- TOG1 (Tog1p)
- HAP5 (Hap5p)
- PAF1 (Paf1p)
- ARG81 (Arg81p)
- GON7 (chromatin DNA-binding EKC/KEOPS complex subunit GON7)
- ARO80 (Aro80p)
- TOD6 (Tod6p)
- VHR1 (Vhr1p)
- GAL11 (Gal11p)
- DEP1 (Rpd3L histone deacetylase complex subunit DEP1)
- BMH1 (14-3-3 family protein BMH1)
- TFB2 (TFIIH/NER complex subunit TFB2)
- CIN5 (Cin5p)
- YRM1 (Yrm1p)
- GIS1 (histone demethylase GIS1)
- JHD2 (histone demethylase)
- CTR9 (Ctr9p)
- ARG82 (inositol polyphosphate multikinase)
- PAU8 (seripauperin PAU8)
- CAM1 (translation elongation factor EF1B gamma)
- RTG3 (Rtg3p)
- POP2 (CCR4-NOT core DEDD family RNase subunit POP2)
- ASG1 (Asg1p)

Set: RSC9
